Organism: Homo sapiens
Source: Harmonizome dataset GO Molecular Function Annotations 2023
Set type: molecular function
Association: gene-molecular function associations from curated gene annotations
Measurement: association by literature curation

Genes (10):
MAPK8IP2, RNF13, MAPK8IP3, MAPK8IP1, SPAG9, MAD2L2, DUSP16, GSTP1, DUSP10, PTK2

Set: JUN kinase binding
Interacting selectively and non-covalently with JUN kinase, an enzyme that catalyzes the phosphorylation and activation of members of the JUN family. (Gene Ontology, GO_0008432)
Link: http://amigo.geneontology.org/amigo/term/GO:0008432
